GO term: TRAIL binding
Species: Mus musculus
Database: Gene Ontology annotations
Description: Binding to TRAIL (TNF-related apoptosis inducing ligand), a member of the tumor necrosis factor ligand family that rapidly induces apoptosis in a variety of transformed cell lines.
Identifier: GO:0045569
Synonyms: Apo-2L binding
Parent terms: is a protein binding
Aspect: molecular function
Evidence codes: IDA direct assay; IEA electronic annotation; RCA reviewed computational analysis

Genes annotated directly (3):
- Tnfrsf10b (tumor necrosis factor receptor superfamily, member 10b): enables, IEA; RCA PMID:12819136
- Tnfrsf22 (tumor necrosis factor receptor superfamily, member 22): enables, IDA PMID:12466268
- Tnfsf10 (tumor necrosis factor (ligand) superfamily, member 10): enables, IDA PMID:12466268
